# transmitter-gated ion channel activity involved in regulation of postsynaptic membrane potential (GO:1904315)

Organism: Caenorhabditis elegans
Source: WormEnrichr library Coexpression Predicted GO Molecular Function 2018
Set type: genes predicted for the term from their co-expression with genes already linked to it

Genes (200):
mec-17, lgc-38, kvs-3, unc-7, unc-58, F21D12.3, marc-5, plc-1, pag-3, lgc-58, tag-180, slo-1, cpna-4, dhhc-11, twk-3, lgc-41, trp-1, ser-7, acr-14, dat-1, tbc-16, trk-1, cup-4, lgc-39, kin-29,
mec-7, lgc-36, pitp-1, ncx-4, acr-9, dop-1, mec-1, kcnl-4, sbt-1, exc-7, unc-30, irk-1, exp-2, F43C9.2, cka-2, dop-2, twk-17, lim-4, dyn-1, tyra-2, mec-10, mec-2, glr-5, glc-4, gnrr-4,
shl-1, ncx-5, lev-1, seb-3, unc-38, snt-4, flp-18, gar-3, lgc-56, sulp-1, unc-10, shk-1, unc-14, pde-4, lron-14, snt-1, pdfr-1, twk-29, amt-3, rab-3, unc-86, acr-2, eat-4, slo-2, unc-2,
glc-3, gpcp-1, dop-3, tig-2, abts-3, M03C11.1, unc-18, Y57G11C.22, ckr-2, lgc-57, kcnl-1, gar-2, mec-3, mps-1, tmc-1, acr-19, acr-15, klu-1, H10E21.5, snt-7, unc-25, mec-4, mapk-15, cmk-1, rab-37,
stn-1, lgc-4, avr-14, lgc-46, tbc-18, inx-1, unc-103, jkk-1, npr-18, unc-9, lgc-55, tom-1, scd-2, flp-9, cal-4, unc-8, cat-1, nmr-1, unc-73, ptp-3, gpa-7, sad-1, arrd-17, kcnl-3, gbb-1,
egl-21, sta-1, npr-16, mgl-3, mod-1, acc-4, unc-77, sra-12, lgc-30, egl-36, ptl-1, snt-3, lgc-26, npr-27, kvs-1, unc-13, cdk-14, jnk-1, Y42A5A.1, npr-3, F26E4.3, npr-4, npr-28, cha-1, kvs-2,
ida-1, twk-43, tbc-8, acr-12, ceh-31, unc-80, cpna-5, twnk-1, aat-5, ugt-56, unc-104, unc-47, deg-3, tpa-1, daf-37, klp-13, gsa-1, cho-1, ric-19, dop-5, pde-1, cdkl-1, gpa-14, syd-1, che-7,
nhr-258, unc-36, dgk-1, shw-1, unc-43, aex-3, egl-47, unc-49, clip-1, osm-5, gbb-2, glr-1, ubc-17, cest-19, tyra-3, trp-2, flp-1, aex-6, ccb-1, ser-2, gar-1, egl-2, F10E7.9, flp-11, ckk-1
